# ERCC6 (ERCC excision repair 6, chromatin remodeling factor)

Organism: Homo sapiens
Source: ChIP-Atlas target genes
Method: ChIP-seq peaks within 1 kb of the transcription start site, averaged over public experiments; at most 1,000 genes are listed

Genes ranked by mean peak score (420):
MTRNR2L8, MTRNR2L2, PAXBP1, ELMOD1, ATF3, ZMYM3, SNX16, CRYBB2, MAP3K12, PHYH, CMSS1, YJU2, CYP4F11, SLC9A8, CYSLTR2, INTS5, KCNIP4, DCAF10, PRMT5, ZNF462, HEMK2, PLA2G7, OARD1, NFYA, LDB2,
RHOC, SPDYE14, SPDYE10, SLITRK3, DPP9, KRTAP9-6, ZNF350, BCL9, RHOBTB2, CPLX2, BAIAP2L2, CFAP418, ATXN7L3B, MECOM, RBM42, WDR74, DCT, ERAP1, SHOX2, POLG, ELAPOR1, CFAP276, B4GAT1, PRDM6, STX6,
CSAG3, MDGA1, PIGL, DMAP1, KNL1, CWC25, SOX5, LGR6, QRFPR, PPIP5K2, GIN1, RAB11A, NAV3, HECW2, SEC22B, SACM1L, PGBD3, GBA1, CCDC12, SRSF10, RICTOR, MRPL1, AIFM2, PEMT, H4C8,
PABIR1, SAYSD1, ATP6V0D1, RGPD2, RGPD1, CASC3, CABIN1, RPL26, MSANTD3, NPAS4, RCAN1, PHF12, RBBP5, POU2F1, TBC1D19, SLC35F3, GABRA2, USP30, XRCC5, OR10G9, ELAVL2, RBM28, TIA1, CST9, UTP3,
LIMD1, RAPGEF2, MCRS1, INTS12, GSTCD, MTRNR2L9, GASK1B, CACNG2, TNRC6A, CDC7, FLI1, HOXC8, MRPL28, YEATS4, GALK2, FCHSD2, COPS2, C17orf75, PDXDC1, LUC7L2, FMC1-LUC7L2, FMC1, ANKRD26, PIP4P2, HMGA2,
ACTN4, UBE4A, TRPC5, STK32C, SPPL2B, RTL4, LSM7, LRRC27, EMP1, DACH1, BRWD3, ZNF670, RILPL1, ENTPD6, RAB35, COL6A1, B4GALT7, COPS4, TVP23B, TOP3B, SYTL2, DHX16, CKS2, USPL1, RABGAP1L,
KCNH7, IFNAR1, HMGB1, SLC37A4, INTS4, TUT1, METTL26, DAGLB, CEACAM4, USP22, SUGP2, ARMC6, UBE2V1, TDP2, RAD21, DRG2, ACOT13, WT1, SPRTN, GABRA4, EXOC8, PHACTR4, HSD17B11, OVGP1, KATNIP,
GTF3C1, FAM234B, ZNF286A, RPS7, ALG10B, WRAP53, TP53, MED16, ILF2, BACH1, PSMC2, ANKRD17, POGLUT3, MRPL44, FGF1, TLR6, ZSWIM2, VTA1, SCD5, RTN4, NMBR, MRPL39, CCNC, TMEM128, NDUFA9,
FLVCR2, AKAP3, SELENOH, RPL27, HSP90AB1, CLCF1, AGXT2, ZNFX1, STAT3, KIF6, ZNF461, NUF2, DDX18, PRMT2, POLA2, ZNF165, SPATC1L, MOCS3, DPM1, COPS7B, WDR36, TRMO, OXNAD1, NAT10, H2AZ1,
DPH3, SRP72, PPEF1, MITD1, EHMT1, DSTYK, ADI1, ZNHIT6, SIRT4, NFE2L2, APOLD1, WDR70, SLX9, RAD52, CDK5RAP1, CCNI, AP2B1, STX16, NFX1, NDEL1, LTA4H, CT45A10, ACBD4, AASDH, SLC35A3,
HNRNPA1, CTNNAL1, CBX5, NEBL, MTBP, MRPL13, SLC33A1, ZSWIM3, GOLGA1, ACOT8, TMEM259, GSTA4, ELOA2, HMGN4, H4C3, MTMR9, STARD3NL, SSNA1, SMG5, HSPA1B, ANAPC2, PSMD3, POLR3E, PCBP2, INTS13,
IFTAP, FGFR1OP2, CHD1, AFG3L2, NCEH1, H2BC4, CCDC86, NCOA7, SLC25A23, INTS6, ING1, HRH1, H4C15, H4C14, BCAR3, TBX3, RPN2, FCF1, DNAJA3, AREL1, ZKSCAN4, MT1X, HSPA6, GATA6, NIBAN2,
NBPF1, MCC, EIF4A2, TIMM10, NME1-NME2, NME1, HNRNPL, SMARCA4, PRKAG2, ZBED8L, CETN3, PPP6R1, DENR, ALG10, AGGF1, SMIM11B, SMIM11, SLC44A1, QTRT2, NUDCD2, HPS5, HMMR, GTF2H1, CCDC191, CLEC1B,
SLC25A45, RBIS, COQ3, SF3A3, RND3, CCDC89, WDR11, CEP120, SNAP47, MEGF8, JMJD4, TSLIG3B, CALHM5, SENP8, MYO9A, MGAT5B, MAP1LC3C, LZTS2, EIF3F, C1QBP, TBL3, WBP11, SNRK, MRS2, C12orf60,
TUBD1, RPS6KB1, RTTN, ATAD5, ADM, TTI2, RPP38, TIMM9, SH3TC2, RPS29, RAD51AP1, KIAA0586, FERRY3, BSDC1, YAP1, SCNM1, PANK1, MRPL21, LYSMD1, IGHMBP2, GTF3C3, SUCLG1, NUCKS1, ZHX3, TSC22D1,
STARD13, FAM151B, COG3, UBB, SMARCD2, EIF3H, SUGCT, MPLKIP, KDM3A, ZNF585A, RASGRP3, H4C16, CWC22, GABRB3, CSTF2T, CALD1, BTRC, OGT, MRPL40, MBIP, HIRA, YARS2, GPATCH4, ZNF292, HEXIM1,
GAGE8, GAGE2E, GAGE2D, GAGE13, ETFBKMT, SS18L2, SEC22C, FRA10AC1, CAMK2D, NDUFS7, MLST8, UTP25, POLR3GL, ANKRD34A, SHF, NUMA1, LRTOMT, FANK1, XRN2, INO80B
